Disease: hypotrichosis 3
Species: Mus musculus
Database: Alliance of Genome Resources disease annotations
Description: A hypotrichosis that has material basis in a autosomal dominant mutation of the KRT74 gene on chromosome 12q13.13.
Identifier: DOID:0110700
Synonyms: HTSS2; HYPOTRICHOSIS SIMPLEX OF THE SCALP 2; HYPT3
Parent terms: is a autosomal dominant disease; is a hypotrichosis
Evidence codes: IEA electronic annotation

Associated genes (1):
- Krt74 (keratin 74): implicated via orthology, IEA based on KRT74 (Hsa)
